Organism: Homo sapiens
Source: GenCC gene-disease validity submissions

Genes (1):
- KDM3B (lysine demethylase 3B): supportive (autosomal dominant, Orphanet) PMID:30929739

Disease: KDM3B-related intellectual disability-facial dysmorphism-short stature syndrome
Identifier: MONDO:0858999
